Relations of Homo sapiens SLC11A2 in MSigDB transcription factor motif sets, through Pathway Commons

SLC11A2 has its expression controlled by HNF4A; IRF1; IRF8; PITX2; RELA; SP1; STAT1; STAT2.